# White Fat Cell Differentiation (GO:0050872)

Organism: Homo sapiens
Source: Enrichr library GO Biological Process 2026
Set type: genes annotated to a Gene Ontology biological process
Resource: http://www.geneontology.org/

Genes (9):
- SIRT1 (sirtuin 1)
- PER2 (period circadian regulator 2)
- CTBP1 (C-terminal binding protein 1)
- ADIG (adipogenin)
- CTBP2 (C-terminal binding protein 2)
- FFAR4 (free fatty acid receptor 4)
- PPARG (peroxisome proliferator activated receptor gamma)
- TLE3 (TLE family member 3, transcriptional corepressor)
- SACK1A (scaffolding CK1 anchoring protein A)
